Organism: Homo sapiens
Source: Probes & Drugs

Targets (6):
- MCL1 (MCL1 apoptosis regulator, BCL2 family member): biochemical pActivity 4.98
- HPGD (15-hydroxyprostaglandin dehydrogenase): biochemical pActivity 5.4
- AMPC: biochemical pActivity 4.0
- MEN1 (menin 1): biochemical pActivity 4.62
- MAPT (microtubule associated protein tau): biochemical pActivity 5.03
- KMT2A (lysine methyltransferase 2A): biochemical pActivity 4.62

Compound: PD232779
